eczema herpeticum
Danio rerio, Alliance of Genome Resources disease annotations

A herpes simplex that results in infection located in skin, effected by preexisting dermatosis, has material basis in Human herpesvirus 1 (Simplexvirus humanalpha1) or 2 (Simplexvirus humanalpha2). The infection has symptom watery blisters, has symptom fever, and has symptom swelling of the lymph nodes.

Identifier: DOID:9123
Synonyms: eczema vaccinatum; herpes simplex dermatitis; herpes simplex dermatitis of eyelid; herpes simplex eyelid dermatitis; herpes simplex virus dermatitis; herpes simplex virus eyelid dermatitis
Parent terms: is a herpes simplex; is a Eczematous Skin Diseases
Evidence codes: IEA electronic annotation

Associated genes (3):
- ifng1r (interferon gamma related): implicated via orthology, IEA based on IFNG (Hsa) | marker via orthology, IEA based on IFNG (Hsa)
- ifng1 (interferon gamma 1): marker via orthology, IEA based on IFNG (Hsa) | implicated via orthology, IEA based on IFNG (Hsa)
- ido1 (indoleamine 2,3-dioxygenase 1): marker via orthology, IEA based on IDO1 (Hsa)
